# protein quality control for misfolded or incompletely synthesized proteins

Organism: Sus scrofa
Source: Gene Ontology annotations
Aspect: biological process
Evidence codes: IBA biological aspect of ancestor; IEA electronic annotation

The chemical reactions and pathways resulting in the breakdown of misfolded or attenuated proteins.

Genes annotated directly (3):
- CLPP (caseinolytic mitochondrial matrix peptidase proteolytic subunit): involved in, IBA
- LONP1 (lon peptidase 1, mitochondrial): involved in, IEA; IBA
- LONRF2 (LON peptidase N-terminal domain and ring finger 2): involved in, IBA

Genes annotated directly: involved in, IBA; IEA (4):
STUB1 OMA1 ATXN3 SAYSD1

Genes annotated directly: involved in, IEA (6):
- ANKZF1 (ankyrin repeat and zinc finger peptidyl tRNA hydrolase 1)
- FBXL17 (F-box and leucine rich repeat protein 17)
- HDAC6 (histone deacetylase 6)
- IRGQ (immunity related GTPase Q)
- LONP2 (lon peptidase 2, peroxisomal)
- UBR4 (ubiquitin protein ligase E3 component n-recognin 4)

Further genes annotated to more specific terms (9):
AFG3L2, AKIRIN2, CUL3, KLHL15, OXA1L, RNF126, TMEM126A, UBR5, VCP

Identifier: GO:0006515
Synonyms: degradation of misfolded or incompletely synthesized proteins; misfolded or incompletely synthesized protein breakdown; misfolded or incompletely synthesized protein catabolic process; misfolded or incompletely synthesized protein catabolism; misfolded or incompletely synthesized protein degradation; protein quality control (PQC)
Parent terms: is a protein catabolic process
Child terms with annotated genes: nuclear protein quality control by the ubiquitin-proteasome system (4); cytoplasm protein quality control (4); mitochondrial protein quality control (3)
